Organism: Sus scrofa
Source: Gene Ontology annotations
Aspect: cellular component
Further genes annotated only to more specific terms: 1234
Evidence codes: IBA biological aspect of ancestor; IEA electronic annotation; ISS sequence or structural similarity

Genes annotated directly (7):
- BIN1 (bridging integrator 1): colocalizes with, IEA
- AMBRA1 (autophagy and beclin 1 regulator 1): is active in, IEA | located in, IEA
- FGR (FGR proto-oncogene, Src family tyrosine kinase): colocalizes with, IEA
- ACTB (actin beta): located in, ISS; IEA
- CLU (clusterin): colocalizes with, IEA
- ARHGEF2 (Rho/Rac guanine nucleotide exchange factor 2): is active in, IBA | located in, IEA; ISS
- PKP4 (plakophilin 4): located in, ISS

Genes annotated directly: located in, IEA (496):
A0A287ALF1, A0A5G2QZ41, A0A5G2R996, A0A8D1E428, A0A8W4F7K5, A0A8W4FCC3, A0A8W4FI74, A0ABB5UPU3, ABI1, ABI2, ABL1, ABL2, ABRA, ACTA1, ACTA2, ACTBL2, ACTC1, ACTE1, ACTG1, ACTG2, ACTL7A, ACTL7B, ACTR10, ACTR1A, ACTR1B,
ACTR2, ACTR3, ACTR3B, ACTR6, ACTRT2, ACTRT3, ADCY10, ADD3, AIF1, AIF1L, ALOX15B, AMPH, ANK1, ANK2, ANK3, APBB1IP, APC2, APPBP2, ARAP3, ARHGAP21, ARHGAP24, ARHGAP26, ARHGAP39, ARL6IP5, ARPC1A,
ARPC1B, ARPC2, ARPC3, ARPC5, ARPC5L, ATAT1, AVIL, BAIAP2, BAIAP2L1, BCAS3, BFSP1, BIN3, BRK1, CABYR, CALCOCO2, CAMSAP1, CAMSAP2, CAMSAP3, CAPZA1, CAPZB, CARMIL2, CASS4, CATIP, CCDC181, CCDC38,
CCDC42, CCIN, CCSAP, CD2AP, CDC42SE1, CDC42SE2, CDK5RAP1, CENPE, CEP295, CFAP100, CFAP144, CFAP276, CFAP73, CFL1, CFL2, CILK1, CKAP2, CKAP2L, CLASP1, CLASP2, CLIP1, CLIP2, CLNS1A, CNN1, COTL1,
CTNNA1, CTNNA2, CTNNA3, CTTN, DAAM1, DAAM2, DAG1, DBNL, DCLK2, DCTN1, DCTN2, DCTN3, DCTN4, DCTN5, DCTN6, DES, DGKG, DGKQ, DIAPH1, DIAPH2, DIAPH3, DMD, DMTN, DNAH5, DNAJC24,
DNAJC7, DNMBP, DRC4, DSP, DST, DYNC1H1, DYNC1I2, DYNC1LI1, DYNC1LI2, DYNC2H1, DYNLL2, DYNLRB1, DYNLRB2, DYNLT3, EML1, EML2, EML5, EML6, ENAH, EPB41, EPB41L1, EPB41L2, EPB41L3, EPB41L4A, EPPK1,
ERMN, ESPN, EVPL, EZR, F1RTW9, F1SBY7, F1SNX3, FAM161A, FAM161B, FER, FES, FGD1, FGD2, FGD3, FGD4, FGD5, FGD6, FHDC1, FHOD3, FLNA, FLNB, FLNC, FMN1, FMN2, FMNL1,
FMNL2, FMNL3, FNBP1, FNBP1L, FRMD4A, FSCN2, FUZ, GAN, GAPDH, GAPDHS, GAS2, GAS2L3, GFAP, GPER1, GPHN, GRID2IP, GSN, GTSE1, HIP1R, HOOK2, HOOK3, HSPA8, HTRA2, IGF2BP2, INF2,
INPP5D, INPPL1, INVS, ITPKA, JUP, KATNAL1, KATNAL2, KATNB1, KATNBL1, KCNAB2, KIAA1217, KIF12, KIF13A, KIF14, KIF16B, KIF17, KIF18A, KIF18B, KIF19, KIF1A, KIF1B, KIF1C, KIF21A, KIF21B, KIF22,
KIF26A, KIF26B, KIF27, KIF2C, KIF3A, KIF3B, KIF3C, KIF4A, KIF5A, KIF5B, KIF5C, KIF6, KIF7, KIFBP, KIFC2, KITLG, KLC1, KLC2, KLC3, KLC4, KLHL1, KLHL2, KLHL3, KLHL4, KLHL5,
KRIT1, KRT77, KY, LASP1, LIMA1, LIMK1, LOC100127131, LOC100153093, LOC100154405, LOC100155138, LOC100158003, LOC100510930, LOC100519023, LOC102159063, LOC102166225, LOC110256054, LOC110259833, LPXN, LRPPRC, LRRK2, MACF1, MAK, MAP2, MAP4, MAP6,
MAP6D1, MAP7, MAP7D1, MAP7D2, MAPK3, MAPRE2, MAPRE3, MAPT, MARCKS, MARCKSL1, MARK1, MARK2, MED28, MICAL1, MICAL3, MICALL2, MID1, MID2, MPRIP, MSN, MSRB1, MVP, MYCBP2, MYH9, MYL9,
MYO10, MYO15B, MYO18A, MYO18B, MYO19, MYO1E, MYO3B, MYO7A, MYO7B, MYOT, NAV1, NAV2, NAV3, NEFH, NEFL, NEFM, NEXN, NF2, NOS3, NOSTRIN, NR1I3, ODF1, OSBPL10, P02554, P4HB,
PACSIN2, PAFAH1B1, PALLD, PARD3, PARVA, PARVB, PARVG, PDLIM2, PDLIM4, PDLIM7, PDXP, PEAK1, PFN1, PFN2, PICK1, PINK1, PKN2, PLEC, PLEK2, PLEKHH1, PLEKHH2, PLEKHH3, PPL, PPP1R18, PPP1R9A,
PPP1R9B, PPP2R2B, PPP6C, PRKCE, PSRC1, PSTPIP1, PSTPIP2, PTPN13, PTPN14, PTPN21, PTPN3, PTPN4, PXN, RAI14, RAPH1, RASSF3, RASSF5, RDX, RFLNA, RFLNB, RIGI, RIPK2, RIPOR2, RND1, S100A12,
S100A8, S100A9, SCIN, SEPTIN10, SEPTIN11, SEPTIN14, SEPTIN3, SEPTIN4, SEPTIN5, SEPTIN6, SEPTIN7, SEPTIN8, SEPTIN9, SGCA, SGCB, SGCD, SGCE, SGCG, SGCZ, SH3KBP1, SHROOM1, SHROOM2, SHROOM4, SHTN1, SNTB1,
SNTB2, SNTG1, SPAST, SPECC1L, SPEF1, SPEF2, SPIRE1, SPIRE2, SPTA1, SPTAN1, SPTB, SPTBN1, SPTBN2, SPTBN4, SPTBN5, SRC, SRCIN1, SSH1, SSH2, SSH3, STK36, STMN1, STOM, SVIL, SYMPK,
SYNE2, SYNJ2, TACC1, TACC3, TAOK2, TBC1D21, TBCA, TBCB, TBCE, TBCEL, TEC, TEK, TENM1, TGFB1I1, TLN1, TLN2, TMOD3, TMSB10, TMSB15A, TMSB15C, TMSB4X, TNIK, TOGARAM1, TPM1, TPM2,
TPM3, TPM4, TPPP3, TRADD, TRAF4, TRIB2, TRIM36, TRIM46, TRIM54, TRIM67, TRIM9, TRIOBP, TRIP10, TRIP6, TSGA10IP, TTC17, TUBA1A, TUBA1B, TUBA4A, TUBA8, TUBAL3, TUBB, TUBB1, TUBB2B, TUBB3,
TUBB4A, TUBB4B, TUBB6, TWF1, TWF2, UACA, UBXN11, USH1C, UTRN, VASP, VIL1, VIM, WAS, WASF1, WASF2, WASF3, WASL, WIPF1, WIPI1, Z4YP56, ZYX

Genes annotated directly: is active in, IBA | located in, IEA (17):
- ADD1 (adducin 1)
- ADD2 (adducin 2)
- BFSP2 (beaded filament structural protein 2)
- CDC42EP2 (CDC42 effector protein 2)
- FHOD1 (formin homology 2 domain containing 1)
- FRMD4B (FERM domain containing 4B)
- ITGB1BP1 (integrin subunit beta 1 binding protein 1)
- KLHL17 (kelch like family member 17)
- KLHL41 (kelch like family member 41)
- LMOD1 (leiomodin 1)
- LMOD2 (leiomodin 2)
- LRRC10 (leucine rich repeat containing 10)
- SPRY2 (sprouty RTK signaling antagonist 2)
- TMOD1 (tropomodulin 1)
- TMOD2 (tropomodulin 2)
- TMOD4 (tropomodulin 4)
- VCL (vinculin)

Genes annotated directly: is active in, IBA (50):
DYRK4, KANK1, KRT24, KRT39, F1RSX1, CCDC146, CDC42EP4, CFAP58, CIMAP1A, RHOBTB1, LOC100515166, KRT25, LOC100623387, LOC110255312, RAC3, CCDC110, ROCK1, KRT26, C1H15orf62, KRT19, CDC42BPA, LOC100516036, KRT18, CDC42BPG, CDC42EP3,
KRT23, CIMAP1D, KRT40, KRT32, KRT34, RAC2, LOC110255272, PREPL, KRT17, KRT28, KRT15, KRT12, CIMAP1C, CIMAP1B, KANK4, STPG3, SAXO1, LOC100737030, DYRK2, KRT35, KRT10, CDC42EP1, CDC42EP5, DYRK3, KRT27

GO term: cytoskeleton
A cellular structure that forms the internal framework of eukaryotic and prokaryotic cells. The cytoskeleton includes intermediate filaments, microfilaments, microtubules, the microtrabecular lattice, and other structures characterized by a polymeric filamentous nature and long-range order within the cell. The various elements of the cytoskeleton not only serve in the maintenance of cellular shape but also have roles in other cellular functions, including cellular movement, cell division, endocytosis, and movement of organelles.
Identifier: GO:0005856
Parent terms: is a intracellular membraneless organelle
Child terms with annotated genes: axoneme (168); septin ring (9); spectrin-associated cytoskeleton (6); actin cytoskeleton (475); microtubule cytoskeleton (987); cortical cytoskeleton (73); septin cytoskeleton (14); perinuclear theca (12); ciliary rootlet (7); intermediate filament cytoskeleton (130); microtubule bundle (6); polymeric cytoskeletal fiber (482); presynaptic cytoskeleton (2); postsynaptic cytoskeleton (10); spindle matrix (1)
